# subcardinal vein

Organism: Mus musculus
Source: Alliance of Genome Resources curated wild-type expression
Aspect: anatomical structure

Genes expressed here (3):
- Emcn (endomucin): (TS19, immunohistochemistry) PMID:11747076
- Flt4 (FMS-like tyrosine kinase 4): (TS19, RNA in situ) PMID:7724599
- Tie1 (tyrosine kinase with immunoglobulin-like and EGF-like domains 1): (TS19, RNA in situ) PMID:7724599

Identifier: EMAPA:16829
Parent terms: is a vein
